# negative regulation of viral genome replication

Organism: Mus musculus
Source: Gene Ontology annotations
Aspect: biological process
Evidence codes: IBA biological aspect of ancestor; IEA electronic annotation; IMP mutant phenotype; ISO sequence orthology; ISS sequence or structural similarity

Any process that stops, prevents, or reduces the frequency, rate or extent of viral genome replication.

Genes annotated directly (19):
- Adar (adenosine deaminase, RNA-specific): acts upstream of or within, IMP PMID:21173229
- Plscr1 (phospholipid scramblase 1): involved in, IMP PMID:15308695; ISO
- Ifnl3 (interferon lambda 3): involved in, ISS
- Oas3 (2'-5' oligoadenylate synthetase 3): involved in, IBA; IEA; ISO
- Rsad2 (radical S-adenosyl methionine domain containing 2): involved in, IMP PMID:21880757; IEA; ISO
- Eif2ak2 (eukaryotic translation initiation factor 2-alpha kinase 2): involved in, IMP PMID:20038207; IEA; ISO
- Ilf3 (interleukin enhancer binding factor 3): involved in, IMP PMID:21123651
- Znfx1 (zinc finger, NFX1-type containing 1): involved in, IMP PMID:31685995
- Zc3hav1 (zinc finger CCCH type, antiviral 1): involved in, ISS; ISO
- Ifitm2 (interferon induced transmembrane protein 2): involved in, IBA
- Srpk2 (serine/arginine-rich protein specific kinase 2): involved in, ISS; ISO
- Ifitm1 (interferon induced transmembrane protein 1): involved in, ISS; IBA
- Oasl2 (2'-5' oligoadenylate synthetase-like 2): involved in, IBA
- Oasl1 (2'-5' oligoadenylate synthetase-like 1): involved in, IBA; IEA; ISO
- Bst2 (bone marrow stromal cell antigen 2): involved in, IMP PMID:21919738; IMP PMID:22284121; ISO
- Trim6 (tripartite motif-containing 6): involved in, IMP (occurs in lung) PMID:24882218; IEA; ISO
- Oas2 (2'-5' oligoadenylate synthetase 2): involved in, IBA
- Mavs (mitochondrial antiviral signaling protein): involved in, IMP PMID:20451243; IEA; ISO
- Rnasel (ribonuclease L (2', 5'-oligoisoadenylate synthetase-dependent)): involved in, IBA; IEA; ISO

Genes annotated directly: involved in, IEA; ISO (5):
- Slpi (secretory leukocyte peptidase inhibitor)
- Tnf (tumor necrosis factor)
- Srpk1 (serine/arginine-rich protein specific kinase 1)
- Banf1 (BAF nuclear assembly factor 1)
- Prox1 (prospero homeobox 1)

Genes annotated directly: involved in, ISO (6):
- Fam111a (family with sequence similarity 111, member A)
- Ifi207 (interferon activated gene 207)
- Ifnb1 (interferon beta 1, fibroblast)
- Ltf (lactotransferrin)
- Oas1f (2'-5' oligoadenylate synthetase 1F)
- Oas1h (2'-5' oligoadenylate synthetase 1H)

Genes annotated directly: involved in, ISS; IEA; ISO (5):
Isg15, Shfl, N4bp1, Ifih1, Ccl5

Genes annotated directly: involved in, IBA; ISO (8):
- Oas1e (2'-5' oligoadenylate synthetase 1E)
- Oas1c (2'-5' oligoadenylate synthetase 1C)
- Ifitm3 (interferon induced transmembrane protein 3)
- Ifitm7 (interferon induced transmembrane protein 7)
- Isg20 (interferon-stimulated protein)
- Ifitm6 (interferon induced transmembrane protein 6)
- Oas1d (2'-5' oligoadenylate synthetase 1D)
- Oas1a (2'-5' oligoadenylate synthetase 1A)

Further genes annotated to more specific terms (7):
Zfp809, Aicda, Inpp5k, Apobec3, Hmga2, Trim28, Setdb1

Identifier: GO:0045071
Synonyms: down regulation of viral genome replication; down-regulation of viral genome replication; downregulation of viral genome replication
Parent terms: is a regulation of viral genome replication; is a negative regulation of viral process
Regulates: negatively regulates viral genome replication
Child terms with annotated genes: negative regulation of single stranded viral RNA replication via double stranded DNA intermediate (7)
